Organism: Rattus norvegicus
Source: Gene Ontology annotations
Aspect: molecular function
Evidence codes: EXP inferred from experiment; IBA biological aspect of ancestor; IDA direct assay; IEA electronic annotation; ISO sequence orthology

Genes annotated directly (2):
- Bcat1 (branched chain amino acid transaminase 1): enables, IDA PMID:8381418; IBA; IEA
- Bcat2 (branched chain amino acid transaminase 2): enables, IDA PMID:8381418; EXP PMID:9165094; IBA; IEA; 1 more

GO term: L-isoleucine:2-oxoglutarate transaminase activity
Catalysis of the reaction: L-isoleucine + 2-oxoglutarate = (S)-3-methyl-2-oxopentanoate + L-glutamate.
Identifier: GO:0052656
Synonyms: L-isoleucine aminotransferase activity; L-isoleucine-2-oxoglutarate transaminase activity
Parent terms: is a branched-chain-amino-acid:2-oxoglutarate transaminase activity
